Short Stature, Facial Dysmorphism, and Skeletal Anomalies with or without Cardiac Anomalies
Homo sapiens, Rat Genome Database disease ontology annotations

Identifier: DOID:9004675
Synonyms: SSFSC
Parent terms: is a bone development disease; is a syndrome; is a Dwarfism; is a Craniofacial Abnormalities
Child terms with annotated genes: short stature, facial dysmorphism, and skeletal anomalies with or without cardiac anomalies 1 (1); short stature, facial dysmorphism, and skeletal anomalies with or without cardiac anomalies 2 (1)
Evidence codes: IAGP association of genotype and phenotype

Genes annotated directly (1):
- BMP2 (bone morphogenetic protein 2): IAGP from ClinVar PMID:25741868

Further genes annotated to more specific terms (1):
- SCUBE3 (signal peptide, CUB domain and EGF like domain containing 3)
